microRNA set: positive regulation of long-term neuronal synaptic plasticity (GO:0048170)
Species: Rattus norvegicus
Database: miEAA, GO Annotations indirect mature

microRNAs (7):
rno-let-7d-5p, rno-miR-10b-5p, rno-miR-124-3p, rno-miR-134-5p, rno-miR-193b-3p, rno-miR-206-3p, rno-miR-376b-5p
